# chemical compound accumulation: decreased (L-aspartate(1-))

Organism: Saccharomyces cerevisiae S288C
Source: Saccharomyces Genome Database phenotype annotations

Genes whose perturbation gives this phenotype (2):
- AAT1 (aspartate transaminase AAT1): null, classical genetics, nitrogen starvation, modest reduction in aspartate accumulation in the nitrogen-starved null mutant PMID:33397945
- AAT2 (aspartate transaminase AAT2): null, classical genetics, nitrogen starvation, large reduction in aspartate accumulation in the nitrogen-starved null mutant PMID:33397945

Parent terms: is a chemical compound accumulation: decreased
